Skin-nkt Cell
Homo sapiens, Enrichr library Tabula Sapiens

Set type: marker genes of a cell type
Resource: https://tabula-sapiens-portal.ds.czbiohub.org/

Genes (100):
RPS5 FAU NACA RPL5 RPL22 RPL10A ZFP36L2 RPL27 PABPC1 RPS19 FTH1 RPLP1 RPS27A RPS25 RPL21 MT-ND1 RPL12 FTL RPL7A RPL26 SARAF RPS15 EEF1A1 PTPRC TMSB10
RPS13 RPLP2 VIM RPL34 RPS2 RPLP0 TMSB4X RPL14 MT-CO1 RPS29 RPL9 RPS11 RPL35A RPL30 MT-ATP6 RPL29 CXCR4 MT-ND2 MT-CYB RPL18 RACK1 RPL8 RPSA RPL32 GAPDH
RPS4X MT-ND4 RPL18A RPL28 MT-ND3 RPS14 SRGN RPS3A EIF1 RPS8 RPS6 RPS18 RPS16 RPL3 UBA52 RPL37 HLA-A TSC22D3 RPL36 RPL41 RPS9 RPL11 RPL19 RPL15 RPS7
IL7R RPL39 HLA-B TXNIP RPS23 RPL13A TPT1 RPL23A RPS28 RPL38 RPS26 RPS15A RPS21 RPS24 RPL37A PTMA MT-CO2 BTG1 MT-CO3 RPL6 B2M RPS3 RPL35 RPS10 RPS27
